Posterior cortical atrophy syndrome
Homo sapiens, DisGeNET, all sources

UMLS: C4275079
Class: Disease or Syndrome

Score 0.1 to 0.3 (2):
ZAP70, TOMM40

Score below 0.1, mostly text-mined (10):
- CSF2 (colony stimulating factor 2)
- GRN (granulin precursor)
- LAMC2 (laminin subunit gamma 2)
- PRNP (prion protein (Kanno blood group))
- TSPO (translocator protein)
- OPN1MW (opsin 1, medium wave sensitive)
- PSEN1 (presenilin 1)
- SMUG1 (single-strand-selective monofunctional uracil-DNA glycosylase 1)
- OPN1MW2 (opsin 1, medium wave sensitive 2)
- OPN1MW3 (opsin 1, medium wave sensitive 3)
